Organism: Nakaseomyces glabratus CBS 138
Source: Gene Ontology annotations
Aspect: molecular function
Evidence codes: IEA electronic annotation

Genes annotated directly (2):
- CCP1: enables, IEA
- TSA1: enables, IEA

Further genes annotated to more specific terms (8):
- AHP1
- CAGL0A04433g
- CAGL0C03850g
- CAGL0C04873g
- CAGL0I00242g
- CAGL0I00264g
- CTA1 (catalase A)
- GPX2

GO term: peroxidase activity
Catalysis of the reaction: a reduced substrate + ROOH = an oxidized substrate + ROH + H2O.
Identifier: GO:0004601
Synonyms: peroxidase reaction
Parent terms: is a antioxidant activity; is a oxidoreductase activity, acting on peroxide as acceptor
Child terms with annotated genes: catalase activity (1); glutathione peroxidase activity (3); peroxiredoxin activity (5)
